Organism: Homo sapiens
Source: Gene Ontology annotations
Aspect: cellular component
Evidence codes: IBA biological aspect of ancestor; IEA electronic annotation; ISS sequence or structural similarity

Genes annotated directly (2):
- MTDH (metadherin): located in, ISS
- STARD10 (StAR related lipid transfer domain containing 10): is active in, IBA | located in, IEA

Genes annotated directly: located in, IEA (4):
ABCB4, DPP4, ABCB11, ABCC2

GO term: intercellular canaliculus
An extremely narrow tubular channel located between adjacent cells. An instance of this is the secretory canaliculi occurring between adjacent parietal cells in the gastric mucosa of vertebrates.
Identifier: GO:0046581
Parent terms: is a cell-cell junction
